Organism: Homo sapiens
Source: GTRD 20.06 (part 1 of 4)
Method: at least one ChIP-seq meta-cluster of the factor in the promoter, -1000 to +100 bp from the transcription start site

Bound genes (10034):
A1BG, A1BG-AS1, AAAS, AADACL3, AAK1, AAMDC, AAMP, AANAT, AAR2, AARS1, AARS2, AASDHPPT, AATF, ABCA1, ABCA11P, ABCA17P, ABCA2, ABCA3, ABCA4, ABCA7, ABCA8, ABCB10, ABCB9, ABCC3, ABCC5,
ABCC5-AS1, ABCD1, ABCD3, ABCF2, ABCF3, ABHD11, ABHD12, ABHD14B, ABHD15, ABHD16A, ABHD17A, ABHD18, ABHD2, ABHD4, ABHD5, ABHD6, ABHD8, ABI1, ABI2, ABI3, ABITRAM, ABL1, ABL2, ABLIM2, ABO,
ABRAXAS1, ABRAXAS2, ABT1, ABTB2, AC000035.1, AC001226.1, AC002310.2, AC002310.4, AC002470.1, AC003102.1, AC004156.1, AC004233.1, AC004233.2, AC004233.3, AC004466.2, AC004702.1, AC004771.4, AC004803.1, AC004817.3, AC004825.2, AC004839.2, AC004895.1, AC004908.2, AC004917.1, AC005154.4,
AC005229.4, AC005256.1, AC005288.1, AC005304.1, AC005324.5, AC005522.1, AC005523.1, AC005537.1, AC005606.2, AC005625.1, AC005696.1, AC005759.1, AC005774.2, AC005779.2, AC005785.1, AC005828.4, AC005901.1, AC005920.1, AC006116.9, AC006238.1, AC006483.2, AC007029.1, AC007405.3, AC007637.1, AC007656.2,
AC007663.3, AC007780.1, AC007834.1, AC007950.2, AC008035.1, AC008403.3, AC008406.3, AC008443.4, AC008522.1, AC008655.2, AC008734.2, AC008735.2, AC008750.5, AC008760.2, AC008763.1, AC008764.6, AC008840.1, AC008875.1, AC008914.1, AC009053.2, AC009061.1, AC009063.1, AC009065.7, AC009118.2, AC009133.4,
AC009139.1, AC009163.7, AC009309.1, AC009403.2, AC009812.1, AC009961.1, AC010163.1, AC010198.1, AC010205.1, AC010271.2, AC010319.3, AC010327.5, AC010333.3, AC010336.1, AC010487.3, AC010654.1, AC010719.1, AC010761.2, AC010761.5, AC010761.6, AC010894.3, AC010997.5, AC011374.2, AC011445.1, AC011445.2,
AC011468.5, AC011481.1, AC011498.1, AC011509.2, AC011632.1, AC011726.3, AC011815.1, AC012065.1, AC012306.2, AC012313.7, AC012368.1, AC012506.2, AC012531.1, AC012640.3, AC013394.1, AC013451.2, AC013472.2, AC013549.3, AC013565.3, AC013726.1, AC015802.4, AC015813.4, AC015849.2, AC015871.4, AC015912.3,
AC016027.1, AC016257.1, AC016700.3, AC016773.1, AC017083.1, AC018450.1, AC018653.1, AC018926.2, AC019131.1, AC019349.1, AC020765.2, AC020900.1, AC020922.4, AC021016.3, AC021422.1, AC021549.1, AC022007.1, AC022098.2, AC022098.4, AC022146.2, AC022154.1, AC022509.4, AC022613.2, AC022762.1, AC022784.6,
AC023347.1, AC023481.1, AC023509.3, AC024560.1, AC024575.1, AC024581.1, AC024619.1, AC025048.1, AC025265.3, AC025287.2, AC025575.2, AC025766.1, AC026124.2, AC026202.2, AC026202.3, AC026458.2, AC026471.4, AC026691.1, AC026726.1, AC026770.1, AC026803.2, AC027307.1, AC027682.6, AC034102.3, AC048341.2,
AC051619.6, AC051619.7, AC051619.8, AC063976.1, AC064801.1, AC064836.3, AC067750.1, AC067930.1, AC068205.2, AC068389.2, AC068473.5, AC068580.1, AC068675.1, AC068724.1, AC068790.3, AC068831.6, AC068987.2, AC069148.1, AC069185.1, AC069213.1, AC073046.1, AC073263.2, AC073283.2, AC073288.1, AC073314.1,
AC073389.1, AC073957.2, AC074099.1, AC074212.1, AC074286.1, AC078846.1, AC078850.2, AC078852.2, AC079305.1, AC079305.3, AC079313.2, AC079447.1, AC079801.1, AC083843.2, AC083880.1, AC084018.2, AC084125.1, AC084211.1, AC084809.1, AC084864.1, AC087388.1, AC087623.2, AC090587.2, AC090607.5, AC090844.2,
AC091133.3, AC091271.1, AC091564.6, AC092117.1, AC092143.2, AC092171.4, AC092279.1, AC092468.1, AC092720.1, AC092807.3, AC092839.2, AC093249.2, AC093503.1, AC093512.1, AC093620.1, AC093677.2, AC096536.2, AC096920.1, AC097532.2, AC098934.4, AC099343.2, AC099524.1, AC099811.5, AC100791.1, AC100793.2,
AC100830.2, AC100835.1, AC103702.1, AC103724.3, AC103952.1, AC104123.1, AC104389.2, AC104463.1, AC104534.1, AC104564.2, AC105137.2, AC105935.1, AC106874.1, AC107294.1, AC107982.2, AC108488.1, AC110285.5, AC110285.6, AC110769.2, AC112219.2, AC112484.1, AC112721.2, AC114489.1, AC114812.2, AC116021.1,
AC116351.2, AC117394.2, AC118553.1, AC118754.2, AC119677.1, AC120024.1, AC120498.9, AC121761.2, AC122688.2, AC123912.2, AC124067.1, AC125603.3, AC125613.1, AC126175.2, AC126696.1, AC127002.2, AC127024.2, AC127496.5, AC129807.1, AC131235.3, AC132872.1, AC133550.3, AC133552.5, AC133919.2, AC134043.2,
AC134772.1, AC135050.5, AC135166.1, AC135178.4, AC135782.3, AC136475.3, AC136475.5, AC136475.7, AC137590.2, AC137630.3, AC137834.2, AC142472.1, AC145124.1, AC145285.3, AC145285.6, AC147067.1, AC211433.2, AC233992.1, AC242426.2, AC242426.3, AC242842.1, AC243585.2, AC245014.3, AC245052.1, AC245884.1,
AC254629.1, ACACA, ACACB, ACAD10, ACAD8, ACADM, ACADS, ACADSB, ACAP2, ACAP3, ACAT1, ACBD3, ACBD5, ACER2, ACER3, ACHE, ACIN1, ACKR1, ACLY, ACOT11, ACOT7, ACOT8, ACOX1, ACOX3, ACP2,
ACP5, ACP6, ACRBP, ACSF3, ACSL3, ACSL6, ACSM1, ACSM3, ACSS2, ACTB, ACTG1, ACTL6B, ACTMAP, ACTN1, ACTN1-DT, ACTN3, ACTN4, ACTR1A, ACTR2, ACTR3, ACTR3B, ACTR3C, ACTR8, ACVR1, ACVR1B,
ACVR2A, ACVR2B, ACY1, ACYP1, AD000671.3, ADA, ADA2, ADAM10, ADAM19, ADAM9, ADAMTS10, ADAMTS3, ADAMTS6, ADAMTS7, ADAMTSL4, ADAMTSL5, ADAP2, ADAR, ADARB1, ADAT1, ADAT2, ADAT3, ADCK2, ADCK5, ADCY10,
ADCY6, ADCY6-DT, ADCY7, ADCY9, ADD1, ADD3, ADGB, ADGB-DT, ADGRA2, ADGRB2, ADGRB3, ADGRD1, ADGRE1, ADGRE2, ADGRE3, ADGRG1, ADGRG3, ADGRL1, ADH5, ADIPOR2, ADISSP, ADM, ADNP, ADNP-AS1, ADNP2,
ADO, ADORA2A, ADPGK, ADPGK-AS1, ADPRS, ADRA1A, ADRA1B, ADSS1, ADSS2, AEBP2, AF111167.1, AF111169.2, AF129408.1, AF213884.3, AFDN, AFF1, AFF4, AFF4-DT, AFG1L, AFG2A, AFG3L2, AFTPH, AGAP1-IT1, AGAP3, AGBL4-AS1,
AGER, AGFG2, AGGF1, AGK, AGK-DT, AGL, AGO1, AGO2, AGO4, AGPAT2, AGPAT3, AGPS, AGPS-DT, AGRN, AGTPBP1, AHCTF1, AHCY, AHCYL1, AHCYL2, AHDC1, AHI1, AHNAK, AHNAK2, AHSA1, AHSA2P,
AIDA, AIF1, AIF1L, AIFM1, AIG1, AIG1P1, AIM2, AIMP2, AIRIM, AJUBA, AK4, AK8, AK9, AKAP1, AKAP1-DT, AKAP10, AKAP17A, AKAP8L, AKAP9, AKIP1, AKIRIN1, AKIRIN2, AKNA, AKR1B1, AKR1C3,
AKR1D1, AKR1E2, AKR7A2, AKT1, AKT1S1, AKT2, AKT3, AL008729.2, AL009181.1, AL021707.3, AL021707.5, AL022157.1, AL022313.2, AL022328.1, AL031123.2, AL031432.3, AL031665.2, AL033504.1, AL033528.2, AL035427.1, AL049780.2, AL080276.2, AL096869.3, AL109614.1, AL109811.4,
AL109945.1, AL117379.1, AL118558.3, AL121672.1, AL121906.1, AL121944.1, AL121985.1, AL132712.1, AL132801.1, AL132857.1, AL133343.1, AL133372.2, AL133551.1, AL136141.1, AL136301.1, AL136309.4, AL137009.1, AL137060.3, AL137802.2, AL137856.1, AL138762.1, AL138831.2, AL138895.1, AL138995.1, AL139099.4,
AL139142.1, AL139246.5, AL139288.1, AL139424.1, AL139807.1, AL157834.1, AL157888.1, AL158055.1, AL161669.3, AL161729.1, AL161937.1, AL162231.2, AL162258.2, AL162386.2, AL353771.1, AL353803.4, AL354892.1, AL355001.2, AL355075.3, AL355810.1, AL355994.3, AL357140.2, AL357314.1, AL357936.1, AL358472.4,
AL358473.1, AL358613.2, AL359182.1, AL359636.1, AL359710.1, AL359878.1, AL360012.1, AL360182.2, AL360270.3, AL365436.2, AL390195.1, AL390860.1, AL391069.3, AL392046.1, AL392086.1, AL442128.2, AL450468.2, AL512598.1, AL513314.1, AL583722.2, AL583810.1, AL583839.1, AL590385.1, AL590714.1, AL590787.1,
AL590822.1, AL591845.1, AL596094.1, AL627171.1, AL645608.1, AL645608.2, AL645608.8, AL645939.4, AL645941.1, AL662844.4, AL662884.1, AL672277.1, AL683813.1, AL731577.2, AL732292.2, ALAS1, ALAS2, ALDH1A2, ALDH9A1, ALDOA, ALDOC, ALG1, ALG10B, ALG11, ALG6,
ALG8, ALG9, ALKBH2, ALKBH3, ALKBH4, ALKBH5, ALKBH6, ALKBH7, ALMS1, ALOX5, ALOXE3, ALPK1, ALYREF, AMACR, AMBRA1, AMD1, AMDHD2, AMER1, AMFR, AMHR2, AMIGO1, AMMECR1, AMMECR1L, AMN1, AMN1-AS1,
AMOTL1, AMPD2, AMPD3, AMZ2P1, ANAPC11, ANAPC13, ANAPC15, ANAPC16, ANAPC2, ANAPC4, ANAPC7, ANG, ANGEL1, ANGEL2, ANGPTL6, ANK1, ANKFY1, ANKIB1, ANKMY2, ANKRD10, ANKRD11, ANKRD12, ANKRD13A, ANKRD13B, ANKRD13D,
ANKRD17, ANKRD17-DT, ANKRD28, ANKRD31, ANKRD34A, ANKRD36, ANKRD37, ANKRD42, ANKRD42-DT, ANKRD50, ANKRD52, ANKRD6, ANKRD62, ANKRD9, ANKS3, ANKS6, ANO10, ANO6, ANO8, ANP32A, ANP32B, ANP32E, ANPEP, ANTKMT, ANTXR2,
ANXA11, ANXA2, ANXA2R, ANXA2R-AS1, ANXA4, AOC1, AOPEP, AP000347.2, AP000547.3, AP000553.3, AP000757.2, AP000769.2, AP000781.1, AP000786.1, AP000894.4, AP000936.1, AP001062.2, AP001107.5, AP001160.3, AP001267.1, AP001267.2, AP001267.4, AP001412.1, AP001432.1, AP001437.1,
AP001453.1, AP001469.3, AP001893.3, AP001922.6, AP002358.1, AP002761.4, AP003068.1, AP003119.3, AP003419.2, AP003419.3, AP003501.1, AP003680.1, AP004609.1, AP005137.2, AP005273.1, AP005328.1, AP006287.2, AP006621.1, AP1G1, AP1G2, AP1M1, AP1S1, AP1S2, AP2A1, AP2A2,
AP2B1, AP2M1, AP2S1, AP3B1, AP3B2, AP3D1, AP3M2, AP3S1, AP3S2, AP4B1, AP4E1, AP4M1, AP4S1, AP5M1, AP5S1, APAF1, APBA2, APBA3, APBB1, APBB2, APBB3, APC, APC2, APEX1, APEX2,
APH1A, APH1B, API5, APIP, APLF, APOBEC3B, APOBEC3D, APOBEC3G, APOC1P1, APOC3, APOC4, APOE, APOL3, APOLD1, APOO, APPBP2, APPL2, APRT, APTR, APTX, AQP10, AQP2, AQP6, AQP8, AQR,
ARAP1, ARAP3, ARB2A, ARF3, ARF4, ARF5, ARFGAP2, ARFGAP3, ARFGEF2, ARFIP1, ARFIP2, ARFRP1, ARG2, ARHGAP12, ARHGAP15, ARHGAP18, ARHGAP19, ARHGAP23, ARHGAP25, ARHGAP26, ARHGAP27, ARHGAP28, ARHGAP29-AS1, ARHGAP31-AS1, ARHGAP4,
ARHGAP40, ARHGAP45, ARHGAP5, ARHGAP6, ARHGAP9, ARHGDIA, ARHGDIB, ARHGDIG, ARHGEF1, ARHGEF10, ARHGEF11, ARHGEF12, ARHGEF16, ARHGEF17, ARHGEF2, ARHGEF2-AS2, ARHGEF25, ARHGEF3, ARHGEF6, ARHGEF9, ARID1A, ARID1B, ARID2, ARID3A, ARID3B,
ARID4A, ARID4B, ARID5A, ARID5B, ARIH1, ARIH2, ARL11, ARL14EP, ARL14EPL, ARL15, ARL2, ARL2-SNX15, ARL2BP, ARL4A, ARL5B, ARL6, ARL6IP1, ARL6IP6, ARL8B, ARMC2, ARMC5, ARMC6, ARMC7, ARMCX3, ARMCX5,
ARMCX5-GPRASP2, ARMH3, ARMH4, ARPC1A, ARPC2, ARPC4, ARPC4-TTLL3, ARPC5, ARPC5L, ARRB1, ARRDC1, ARRDC2, ARRDC3, ARRDC3-AS1, ARRDC4, ARSG, ART1, ART5, ARV1, ARVCF, ASAH1, ASAP2, ASB15-AS1, ASB16, ASB16-AS1,
ASB7, ASB8, ASB9, ASCC1, ASH1L, ASIC1, ASIC4, ASNS, ASPDH, ASPG, ASPH, ASPHD1, ASPNAT, ASPSCR1, ASTN2, ASXL1, ASXL2, ATAD2, ATAD2B, ATAD3B, ATE1, ATF1, ATF2, ATF3, ATF4,
ATF5, ATF6, ATF6-DT, ATF6B, ATF7, ATF7-NPFF, ATF7IP2, ATG101, ATG12, ATG13, ATG14, ATG16L1, ATG16L2, ATG3, ATG4A, ATG4C, ATG4D, ATL1, ATL2, ATL3, ATM, ATMIN, ATN1, ATOH1, ATOSA,
ATOX1, ATP10D, ATP11A, ATP11B, ATP11C, ATP13A2, ATP13A3, ATP13A4, ATP1A3, ATP1A4, ATP1B2, ATP1B3, ATP23, ATP2A2, ATP2A3, ATP2B1, ATP2B4, ATP2C1, ATP5F1B, ATP5F1D, ATP5MC1, ATP5MC2, ATP5MC3, ATP5MF, ATP5MF-PTCD1,
ATP5MG, ATP5MK, ATP5PD, ATP5PF, ATP5PO, ATP6AP1, ATP6AP1-DT, ATP6V0A1, ATP6V0B, ATP6V0CP3, ATP6V0D1, ATP6V0D1-DT, ATP6V1A, ATP6V1B2, ATP6V1C1, ATP6V1D, ATP6V1E2, ATP6V1F, ATP6V1G1, ATP6V1G2, ATP6V1G2-DDX39B, ATP6V1H, ATP7A, ATP7B, ATP8A1,
ATP8A2, ATP8B2, ATP8B3, ATP9B, ATPAF2, ATPSCKMT, ATR, ATRN, ATXN1, ATXN10, ATXN1L, ATXN2, ATXN2-AS, ATXN2L, ATXN7, ATXN7L1, ATXN7L2, ATXN7L3, AUNIP, AUP1, AURKA, AURKAIP1, AURKC, AVEN, AVIL,
AVPI1, AXDND1, AXIN1, AXL, AZI2, AZIN1, B2M, B3GALT4, B3GALT6, B3GAT3, B3GLCT, B3GNT5, B3GNT6, B4GALNT1, B4GALNT4, B4GALT2, B4GALT3, B4GALT7, B9D1, BABAM1, BABAM2, BACC1, BACH2, BAD, BAG1,
BAG2, BAG3, BAG6, BAHCC1, BAHD1, BAIAP2, BAIAP2-DT, BAIAP3, BAK1, BANF1, BANP, BARHL1, BASP1, BATF2, BAX, BAZ1A, BAZ1A-AS1, BAZ1B, BAZ2A, BAZ2B, BBC3, BBIP1, BBLN, BBS1, BBS2,
BBS5, BBS9, BBX, BCAM, BCAP29, BCAP31, BCAR1, BCAR3, BCAS2, BCAS3, BCAS4, BCAT1, BCAT2, BCDIN3D, BCDIN3D-AS1, BCKDK, BCL2, BCL2L1, BCL2L11, BCL2L12, BCL2L13, BCL2L2, BCL2L2-PABPN1, BCL3, BCL6,
BCL7B, BCL9, BCL9L, BCOR, BCORL1, BCR, BCRP2, BCRP7, BCRP8, BCS1L, BDH1, BDNF, BDNF-AS, BDP1, BECN1, BEND3, BEND6, BEST1, BET1, BET1L, BFAR, BFSP1, BHLHE40, BHLHE40-AS1, BICD1,
BICDL1, BICRA, BICRA-AS2, BICRAL, BID, BIN1, BIRC5, BIRC6, BIRC7, BLCAP, BLM, BLOC1S1, BLOC1S3, BLOC1S4, BLOC1S6, BLTP1, BLTP2, BLTP3A, BLTP3B, BLTP3B-DT, BLVRA, BMAL1, BMERB1, BMF, BMI1,
BMP1, BMP2K, BMP2K-DT, BMPR1A, BMPR2, BMS1, BMS1P1, BNIP2, BNIP3L, BOD1, BOLA3, BOLA3-DT, BOP1, BORCS8, BPGM, BPNT1, BPTF, BRAF, BRAT1, BRCC3, BRD1, BRD10, BRD2, BRD3OS, BRD4,
BRD7, BRD9, BRF1, BRI3, BRICD5, BRIP1, BRIX1, BRK1, BRME1, BRMS1L, BROX, BRPF1, BRPF3, BRSK1, BRWD1, BRWD3, BSCL2, BSDC1, BSG, BTBD1, BTBD19, BTBD2, BTBD3, BTBD8, BTBD9,
BTD, BTF3L4, BTG2, BTG2-DT, BTG3, BTG4, BTK, BTN2A2, BTN3A2, BTN3A3, BTNL9, BTRC, BUB1, BUB1B, BUB3, BUD13, BUD13-DT, BUD23, BUD31, BX255925.1, BX323046.1, BX539320.1, BZW1, BZW2, C10orf105,
C10orf71, C10orf95-AS1, C11orf16, C11orf21, C11orf58, C11orf68, C11orf71, C11orf96, C11orf97, C12orf43, C14orf119, C14orf39, C14orf93, C15orf61, C16orf86, C17orf100, C17orf113, C17orf58, C17orf67, C17orf75, C18orf54, C19orf12, C19orf25, C19orf44, C19orf47,
C19orf73, C19orf81, C19orf84, C1D, C1GALT1, C1GALT1C1L, C1orf159, C1orf167, C1orf174, C1orf216, C1orf53, C1orf54, C1orf74, C1QL4, C1QTNF1, C1QTNF12, C1RL, C1RL-AS1, C1S, C2, C20orf203, C21orf58, C22orf39, C22orf46P, C2CD2,
C2CD2L, C2CD3, C2CD5, C2orf15, C2orf76, C3orf38, C3orf86P, C4orf33, C4orf36, C5AR2, C5orf15, C5orf24, C5orf47, C6orf136, C6orf52, C6orf89, C7orf25, C8G, C8orf44, C8orf58, C8orf76, C8orf82, C9orf40, C9orf43, C9orf78,
C9orf85, CA1, CA11, CA12, CA14, CA2, CA4, CA8, CAAP1, CAB39L, CABIN1, CABLES2, CABP5, CACFD1, CACHD1, CACNA1A, CACNA1H, CACNA2D2, CACNB1, CACNB3, CACTIN, CACUL1, CACYBP, CADM1, CADM2,
CADM4, CALB1, CALB2, CALCOCO1, CALM1, CALM2, CALM3, CALML4, CALR3, CALU, CAMK1D, CAMK2D, CAMK2N1, CAMK2N2, CAMKMT, CAMLG, CAMSAP1, CAMSAP2, CAMTA1, CAMTA2, CAND1, CAND2, CANT1, CANX, CAP1,
CAPG, CAPN1, CAPN1-AS1, CAPN10, CAPN12, CAPN15, CAPN7, CAPNS1, CAPRIN1, CAPRIN2, CAPZA1, CAPZA2, CAPZB, CARD19, CARD8-AS1, CARF, CARHSP1, CARHSP1-DT, CARM1, CARMIL2, CARS1, CARS2, CASC11, CASC2, CASC3,
CASC9, CASKIN1, CASKIN2, CASP2, CASP3, CASP6, CASP9, CAST, CASTOR2, CASZ1, CATSPER2P1, CATSPERD, CATSPERG, CAV2, CAV2-DT, CBFA2T3, CBFB, CBL, CBLL1, CBLN1, CBLN3, CBR1, CBR3-AS1, CBR4, CBX1,
CBX2, CBX3, CBX3P2, CBX5, CBX6, CBX7, CBX8, CC2D1A, CC2D2A, CCAR1, CCAR2, CCDC102A, CCDC106, CCDC110, CCDC112, CCDC116, CCDC121, CCDC124, CCDC126, CCDC127, CCDC134, CCDC137, CCDC138, CCDC14, CCDC142,
CCDC144NL, CCDC146, CCDC146-AS1, CCDC148, CCDC15, CCDC150, CCDC159, CCDC163, CCDC167, CCDC169, CCDC169-SOHLH2, CCDC174, CCDC18, CCDC191, CCDC192, CCDC25, CCDC28A, CCDC28A-AS1, CCDC28B, CCDC33, CCDC34, CCDC47, CCDC57, CCDC59, CCDC6,
CCDC60, CCDC68, CCDC71, CCDC71L, CCDC78, CCDC8, CCDC80, CCDC82, CCDC83, CCDC86, CCDC88A, CCDC88B, CCDC88C, CCDC9, CCDC92, CCDC92B, CCDC9B, CCHCR1, CCKBR, CCL19, CCL24, CCL25, CCM2, CCN1, CCNB1,
CCNB2, CCNB3, CCNC, CCND1, CCND2, CCND2-AS1, CCND3, CCNDBP1, CCNE1, CCNE2, CCNG1, CCNG2, CCNI, CCNJL, CCNL2, CCNO, CCNO-DT, CCNYL1, CCP110, CCPG1, CCR10, CCSAP, CCT2, CCT3, CCT5,
CCT6A, CCT6B, CCT6P3, CCT8, CCZ1B, CCZ1P1, CD101-AS1, CD151, CD164, CD19, CD22, CD27-AS1, CD276, CD2BP2, CD300LG, CD3D, CD44, CD47, CD52, CD53, CD55, CD58, CD59, CD63, CD63-AS1,
CD70, CD72, CD80, CD81-AS1, CD82, CD83, CD99, CD99L2, CD99P1, CDC14A, CDC25A, CDC25B, CDC25C, CDC26, CDC27, CDC34, CDC40, CDC42, CDC42BPA, CDC42BPB, CDC42BPG, CDC42EP1, CDC42EP3, CDC42EP4, CDC42EP5,
CDC42SE1, CDC42SE2, CDC45, CDC6, CDC73, CDCA2, CDCA3, CDCA4, CDCA5, CDCA7, CDCA8, CDH1, CDH15, CDH16, CDH23, CDH24, CDHR2, CDHR3, CDIP1, CDIPT, CDIPTOSP, CDK1, CDK11B, CDK12, CDK17,
CDK18, CDK19, CDK2, CDK2AP1, CDK2AP2, CDK4, CDK5, CDK5R1, CDK5R2, CDK5RAP1, CDK5RAP2, CDK6, CDK8, CDK9, CDKL1, CDKL3, CDKN1B, CDKN1C, CDKN2C, CDKN2D, CDKN3, CDNF, CDON, CDR2, CDS2,
CDT1, CDV3, CDYL, CEACAM1, CEBPA, CEBPA-DT, CEBPB-AS1, CECR2, CELF1, CELF2, CELF3, CELSR3, CEMIP2, CENATAC, CEND1, CENPB, CENPBD1P, CENPL, CENPM, CENPN, CENPO, CENPP, CENPS, CENPS-CORT, CENPT,
CENPU, CENPV, CENPX, CEP128, CEP131, CEP164, CEP170, CEP170B, CEP20, CEP290, CEP41, CEP43, CEP44, CEP57, CEP70, CEP95, CEPT1, CERCAM, CERS4, CERS6, CERT1, CETN3, CETN3-AS1, CFAP107, CFAP119,
CFAP206, CFAP251, CFAP263, CFAP276, CFAP298, CFAP298-TCP10L, CFAP410, CFAP54, CFAP57, CFAP69, CFAP95, CFAP95-DT, CFAP96, CFAP99, CFDP1, CFL1, CFL2, CFLAR, CGB1, CGB2, CGB7, CGGBP1, CGN, CHAMP1, CHCHD1,
CHCHD10, CHCHD2P1, CHCHD3, CHCHD4, CHCHD6, CHCHD7, CHCT1, CHD1, CHD1L, CHD2, CHD6, CHD7, CHD8, CHD9, CHEK1, CHERP, CHFR, CHI3L2, CHIC2, CHID1, CHILL1, CHIT1, CHKA, CHLSN, CHML,
CHMP1B, CHMP3, CHMP4A, CHMP4B, CHMP5, CHMP7, CHODL, CHP1, CHP2, CHPF, CHPF2, CHPT1, CHRAC1, CHRNA1, CHRNA7, CHRNB1, CHRNB2, CHRNB4, CHROMR, CHST10, CHST11, CHST14, CHST2, CHSY1, CHTF18,
CHTF8, CIAO2A, CIB1, CIB2, CIC, CILK1, CILP, CIMAP1C, CIMIP5, CIP2A, CIPC, CIRBP, CIRBP-AS1, CIRSR, CISD1, CISD2, CISD3, CISH, CISTR, CITED2, CIZ1, CKAP2, CKAP2-DT, CKB, CKS1B,
CLASP2, CLCF1, CLCN2, CLCN3, CLCN6, CLCNKB, CLDN14-AS1, CLDN4, CLDN5, CLDN6, CLDN7, CLDND1, CLDND2, CLEC16A, CLEC2D, CLEC4OP, CLGN, CLHC1, CLIC1, CLIC2, CLIP1, CLIP2, CLK2, CLK3, CLK4,
CLN5, CLN8, CLNS1A, CLOCK, CLP1, CLPB, CLPTM1, CLPTM1L, CLPX, CLSTN1, CLTB, CLTC, CLTCL1, CLUH, CLUL1, CMAS, CMC1, CMC2, CMC4, CMIP, CMPK2, CMTM3, CMTM4, CMTM6, CMTR1,
CMTR2, CNBD2, CNBP, CNDP2, CNEP1R1, CNGA4, CNIH2, CNIH3, CNKSR1, CNN1, CNNM1, CNOT1, CNOT10, CNOT11, CNOT12, CNOT2, CNOT4, CNOT6, CNOT6L, CNOT7, CNOT8, CNOT9, CNP, CNPPD1, CNPY1,
CNPY2, CNPY4, CNRIP1, CNST, CNTD1, CNTN2, CNTNAP1, CNTNAP2, CNTRL, CNTROB, COA3, COA7, COBL, COG1, COG2, COG3, COG5, COG8, COIL, COL16A1, COL18A1, COL20A1, COL27A1, COL2A1, COL4A2,
COL4A5, COL4A6, COL6A1, COL6A2, COL6A4P1, COL7A1, COL9A2, COLEC11, COLGALT1, COMMD3, COMMD3-BMI1, COMMD7, COMMD9, COMT, COP1, COPA, COPB1, COPRS, COPS2, COPS3, COPS5, COPS6, COPS7B, COPZ1, COQ10A,
COQ10B, COQ2, COQ4, COQ5, COQ7, COQ7-DT, COQ8B, CORO1A, CORO1B, CORO1C, CORO6, CORO7, COTL1, COX10, COX10-DT, COX15, COX17, COX19, COX20, COX4I1, COX5A, COX5B, COX6A1, COX7A2, COX7A2L,
COX7B, COX7C, COXFA4, CP, CPA6, CPAMD8, CPAP, CPB2-AS1, CPEB1, CPEB1-AS1, CPEB2, CPEB2-DT, CPEB3, CPEB4, CPLX2, CPLX3, CPNE1, CPNE2, CPNE3, CPNE7, CPNE8, CPOX, CPSF1, CPSF2, CPSF4,
CPSF7, CPZ, CR2, CRABP2, CRACR2B, CRADD, CRAMP1, CRAT, CRBN, CRCP, CREB1, CREB3, CREB3L1, CREB3L2, CREB3L4, CREBBP, CREBL2, CREBRF, CREBZF, CRELD1, CREM, CRIP2, CRIPTO, CRK, CRKL,
CRLF1, CRLF3, CROCCP2, CROCCP3, CRPPA, CRPPA-AS1, CRTAP, CRTC1, CRTC2, CRTC3, CRTC3-AS1, CRY2, CRYAB, CRYBG2, CRYGS, CRYM, CRYZL1, CS, CSAD, CSAG1, CSAG4, CSE1L-DT, CSF1, CSF3R, CSGALNACT2,
CSH2, CSHL1, CSK, CSMD1, CSMD3, CSNK1D, CSNK1E, CSNK1G1, CSNK1G2, CSNK2A2, CSNK2B, CSPP1, CSRNP1, CSRNP2, CSRP3, CST3, CSTF1, CSTF2T, CSTF3, CSTF3-DT, CSTPP1, CT45A1, CTB-30L5.1, CTBP1, CTBP1-DT,
CTBP2, CTC1, CTCF, CTCFL, CTDNEP1, CTDP1, CTDSP1, CTDSP2, CTDSPL, CTDSPL2, CTF1, CTHRC1, CTIF, CTNNA1, CTNNA1-AS1, CTNNA2, CTNNA3, CTNNAL1, CTNNB1, CTNNBL1, CTNND1, CTPS1, CTR9, CTSA, CTSB,
CTSC, CTSD, CTSH, CTSV, CTSZ, CTU1, CTU2, CTXN1, CTXN2, CUEDC1, CUEDC2, CUL1, CUL3, CUL4A, CUL4B, CUL5, CUL7, CUTA, CUTC, CUX1, CWC15, CWC22, CWC25, CX3CR1, CXADR,
CXCL1, CXCL12, CXCL2, CXCR4, CXorf58, CXXC1, CXXC4, CXXC5, CYB561, CYB561D2, CYB5A, CYB5B, CYB5D1, CYB5R1, CYB5R4, CYB5R5, CYBA, CYBC1, CYBRD1, CYCS, CYGB, CYLD, CYP20A1, CYP26A1, CYP2S1,
CYP3A5, CYP4F3, CYP51A1, CYREN, CYRIA, CYRIB, CYSTM1, CYTH2, CYTH3, CYTH4, CYTIP, CZIB, CZIB-DT, D2HGDH, DAAM1, DAB2, DACT3-AS1, DAG1, DALRD3, DAND5, DAP, DAP3, DAPK1, DAPK2, DAPK3,
DARS1, DARS1-AS1, DARS2, DAZAP1, DBF4, DBI, DBN1, DBNDD1, DBNDD2, DBP, DBT, DCAF11, DCAF15, DCAF16, DCAF17, DCAF4, DCAF5, DCAF6, DCAF8, DCAKD, DCDC1, DCHS2, DCK, DCLK3, DCLRE1A,
DCLRE1B, DCLRE1C, DCP1A, DCP2, DCPH1, DCTD, DCTN1, DCTN2, DCTN5, DCTN6, DCTN6-DT, DCTPP1, DCUN1D1, DCUN1D3, DCUN1D4, DCUN1D5, DCXR, DCXR-DT, DDA1, DDB2, DDHD1, DDHD1-DT, DDHD2, DDI2, DDIAS,
DDIT3, DDIT4, DDN, DDR1, DDX1, DDX10, DDX11, DDX11-AS1, DDX17, DDX19A, DDX19A-DT, DDX19B, DDX23, DDX25, DDX28, DDX31, DDX39A, DDX39B, DDX39B-AS1, DDX3X, DDX41, DDX42, DDX46, DDX47, DDX5,
DDX50, DDX51, DDX54, DDX55, DDX56, DDX59, DDX59-AS1, DECR1, DEDD, DEDD2, DEF6, DEGS1, DEK, DELE1, DENND11, DENND1A, DENND1B, DENND1C, DENND2B, DENND2D, DENND4A, DENND4B, DENND4C, DENND5B, DENND5B-AS1,
DENND6B, DENR, DEPDC4, DEPDC5, DEPP1, DERA, DERL2, DES, DESI1, DET1, DEUP1, DEXI, DFFA, DGAT1, DGAT2, DGAT2L6, DGCR10, DGCR6L, DGCR8, DGKA, DGKD, DGKE, DGKH, DGKZ, DGLUCY,
DHCR7, DHCR7-DT, DHDDS, DHFR, DHH-AS1, DHODH, DHRS1, DHRS13, DHRS3, DHRS4L2, DHX16, DHX30, DHX33, DHX38, DHX40, DHX58, DHX8, DHX9, DIABLO, DIAPH1, DIDO1, DIP2A, DIP2B, DIPK1A, DIPK2A,
DIS3L, DISC1, DIXDC1, DKC1, DKFZP434A062, DKK3, DKKL1, DLAT, DLD, DLEU2, DLG1, DLG1-AS1, DLG2, DLG3, DLG4, DLG5, DLGAP1-AS6, DLGAP4, DLGAP4-AS1, DLK1, DLL3, DLL4, DLX1, DMAC2L, DMAP1,
DMPK, DMTF1, DMTF1-AS1, DMTN, DMXL1, DMXL2, DNA2, DNAAF1, DNAAF19, DNAAF3, DNAAF3-AS1, DNAAF5, DNAAF9, DNAH14, DNAH17, DNAH2, DNAH3, DNAH7, DNAI4, DNAI7, DNAJA2, DNAJA2-DT, DNAJB1, DNAJB11, DNAJB12,
DNAJB13, DNAJB14, DNAJB2, DNAJB4, DNAJB5, DNAJB5-DT, DNAJB6, DNAJC10, DNAJC11, DNAJC13, DNAJC14, DNAJC17, DNAJC19, DNAJC24, DNAJC27, DNAJC27-AS1, DNAJC28, DNAJC3, DNAJC30, DNAJC6, DNAJC7, DNAJC8, DNAL4, DNASE1, DNER,
DNHD1, DNM1, DNM1L, DNM2, DNM3, DNMBP, DNMT1, DNMT3A, DNPEP, DNPH1, DOC2A, DOC2B, DOCK11, DOCK2, DOCK4, DOCK6, DOCK7, DOCK7-DT, DOK1, DOK2, DOK3, DOLPP1, DONSON, DOP1A, DORIP1,
DOT1L, DPAGT1, DPCD, DPF1, DPF2, DPH1, DPH2, DPH5, DPH5-DT, DPH6, DPH6-DT, DPM1, DPM3, DPP3, DPP8, DPP9, DPY19L1, DPY19L4, DPY30, DPYSL5, DQX1, DR1, DRAM1, DRAM2, DRAP1,
DRC12, DRC2, DRC4, DRC7, DRC8, DRC9, DRG1, DRG2, DSCAML1, DSCC1, DSCR4, DSCR8, DSCR9, DSG2, DSN1, DST, DSTN, DSTYK, DTNB, DTNBP1, DTWD1, DTWD2, DTX2, DUBR, DUS1L,
DUS2, DUS4L, DUSP1, DUSP13B, DUSP14, DUSP16, DUSP22, DUSP28, DUSP4, DUSP5, DUSP8, DUSP9, DUT, DUT-AS1, DVL1, DVL2, DVL3, DXO, DYM, DYNC1H1, DYNC1I1, DYNC1I2, DYNC1LI1, DYNC1LI2, DYNC1LI2-DT,
DYNC2H1, DYNC2I1, DYNC2I2, DYNC2LI1, DYNLL1, DYNLL2, DYNLL2-DT, DYNLT2, DYRK1A, DYRK1B, DYRK2, DYRK3, DYRK3-AS1, DYSF, DZIP3, E2F1, E2F2, E2F3, E2F4, E2F5, E2F6, E2F7, E2F8, EARS2, EBAG9,
EBF1, EBNA1BP2, EBPL, ECE1, ECE2, ECH1, ECHDC2, ECHDC3, ECHS1, ECI1, ECI2, ECI2-DT, ECPAS, ECRG4, ECSIT, ECT2, EDARADD, EDC3, EDEM1, EDEM3, EDF1, EDN3, EEA1, EED, EEF1A1,
EEF1A1P23, EEF1A2, EEF1AKMT2, EEF1AKMT3, EEF1G, EEF2, EEF2KMT, EEFSEC, EEIG2, EEPD1, EFCAB10, EFCAB5, EFHB, EFHC2, EFHD1, EFHD2, EFNA1, EFNA3, EFNB1, EFTUD2, EGFL7, EGLN1, EGLN2, EGLN3, EGR2,
EHBP1, EHBP1L1, EHD1, EHD2, EHMT2, EI24, EIF1, EIF1AD, EIF1B, EIF2AK1, EIF2AK3, EIF2AK3-DT, EIF2AK4, EIF2AP3, EIF2B3, EIF2B4, EIF2B5, EIF2D, EIF2S1, EIF2S2, EIF3B, EIF3E, EIF3F, EIF3G, EIF3H,
EIF3I, EIF3J-DT, EIF3K, EIF4A1, EIF4A2, EIF4E, EIF4E2, EIF4EBP1, EIF4EBP2, EIF4ENIF1, EIF4G1, EIF4G2, EIF4G3, EIF5, EIF5A, EIF5A2, EIPR1, ELAPOR1, ELAVL1, ELF1, ELF2, ELF4, ELK1, ELL, ELL2,
ELMO1, ELMO2, ELMOD1, ELOA, ELOB, ELOC, ELOVL1, ELOVL2, ELOVL2-AS1, ELOVL6, ELP1, ELP3, ELP5, EMC1, EMC1-AS1, EMC10, EMC6, EMC8, EMD, EME1, EMG1, EMG1-1, EML1, EML2, EML6

Factor: ZNF148 (zinc finger protein 148)
